Organism: Danio rerio
Source: ZFIN single-gene phenotypes, by affected structure or process
Aspect: biological process

Genes whose perturbation gives this phenotype (1):
- rest (RE1-silencing transcription factor): (disrupted) WT + MO1-rest ZDB-PUB-100211-3

Phenotype: dorsal/ventral neural tube patterning
The process in which the neural tube is regionalized in the dorsoventral axis.
Identifier: GO:0021904
Synonyms: dorsal-ventral neural tube patterning; dorsoventral neural tube patterning
Parent terms: is a dorsal/ventral pattern formation; part of neural tube patterning
Child terms with annotated genes: smoothened signaling pathway involved in dorsal/ventral neural tube patterning (1)
